Disease: osteopathia striata with cranial sclerosis
Species: Xenopus laevis
Database: Alliance of Genome Resources disease annotations
Description: An osteosclerosis characterized by longitudinal striations of the metaphyses of the long bones, sclerosis of the craniofacial bones, macrocephaly, cleft palate and hearing loss in females and fetal or neonatal lethality in males that has material basis in mutation in the AMER1 gene on chromosome Xq11.
Identifier: DOID:0060886
Synonyms: AMER1-RELATED CONDITION; AMER1-RELATED DISORDERS; hyperostosis generalisata with striations; OSCS; osteopathia striata cranial sclerosis; Robinow-Unger syndrome
Parent terms: is a osteosclerosis
Evidence codes: IEA electronic annotation

Associated genes (2):
- amer1.L (APC membrane recruitment protein 1 L homeolog): implicated via orthology, IEA based on AMER1 (Hsa)
- amer1.S (APC membrane recruitment protein 1 S homeolog): implicated via orthology, IEA based on AMER1 (Hsa)
